metalloendopeptidase activity (GO:0004222)
Caenorhabditis elegans, WormEnrichr library Coexpression Predicted GO Molecular Function 2018

Set type: genes predicted for the term from their co-expression with genes already linked to it

Genes (199):
ugt-48, aco-2, dhcr-24, C14H10.3, cra-1, gck-3, dpyd-1, coq-8, rpl-13, ears-1, F56F10.1, anmt-2, ZC434.9, prdh-1, unc-54, cri-3, Y16B4A.2, pmt-2, lev-11, dhs-3, eif-3.C, acox-1.4, rack-1, haf-6, srf-3,
apy-1, ivd-1, wars-1, bcat-1, F09E5.3, kdin-1, vha-16, gmps-1, aat-6, pcp-1, rhr-1, K02G10.5, asp-2, exc-15, ugt-65, elo-1, mppa-1, elo-2, nhx-2, ctsa-3.1, tpi-1, erfa-1, tnt-2, M04B2.4, fars-1,
C45E5.1, haf-4, gsnl-1, pcp-4, ugt-12, K12H4.7, nuo-5, eelo-2, nol-6, hrg-7, ola-1, hpo-29, kat-1, pcp-3, K04C2.2, acox-1.2, ctsa-4.1, gfm-1, oatr-1, haao-1, csq-1, atad-3, phy-2, ptc-3, gsy-1,
gon-1, glt-1, tars-1, alh-1, gba-1, rplp-0, cpz-2, nas-37, uso-1, slc-36.2, skih-2, him-4, sec-23, elo-6, daf-9, Y54E2A.4, abce-1, set-27, T16G12.1, nduf-9, aat-4, etfa-1, eif-2alpha, cpr-4, pcp-2,
rps-5, ndus-8, vha-11, cox-10, K02F3.2, gly-5, rpl-5, C18B2.5, got-1.2, gly-8, alh-11, vars-1, iars-2, cpt-2, Y32F6A.4, T10F2.2, umps-1, ugt-17, spg-7, adk-1, gcst-1, cyn-1, best-14, daf-31, pars-1,
mct-3, dapk-1, ctsa-2, map-2, ads-1, Y54E10A.11, inx-16, cept-1, F32H5.1, rpl-13A, vha-6, dnpp-1, alh-6, ipgm-1, abhd-3.2, trak-1, eif-3.D, haf-9, tba-4, tsn-1, mrp-3, fard-1, nsun-1, pept-1, gly-3,
fce-1, iars-1, rps-3, erfa-3, tufm-1, pgp-3, amt-4, spl-1, ugt-16, myrf-1, Y7A5A.1, kcc-1, Y53G8AR.8, AC3.5, eif-3.H, acl-7, qars-1, hsp-6, eppl-1, hmt-1, fars-3, ugt-21, pph-5, dhod-1, hsp-1,
ech-5, cpr-5, mppb-1, gta-1, gcp-2.1, tufm-2, ges-1, nhx-8, acox-1.1, sdha-1, gldc-1, ctsa-1.1, men-1, nhx-9, T04A8.7, alh-3, elo-3, mct-4, nsun-2, mpc-1, cars-1, R07E3.1, tdo-2, C05C8.7
